transmembrane receptor protein tyrosine kinase adaptor activity
Xenopus tropicalis, Gene Ontology annotations

The binding activity of a molecule that brings together a transmembrane receptor protein tyrosine kinase and one or more other molecules, permitting them to function in a coordinated way.

Identifier: GO:0005068
Synonyms: transmembrane receptor protein tyrosine kinase adaptor protein activity
Parent terms: is a signaling receptor complex adaptor activity; is a receptor tyrosine kinase binding
Aspect: molecular function
Evidence codes: IBA biological aspect of ancestor

Genes annotated directly: enables, IBA (12):
LOC549936 sh2b3 frs3 tradd irs2 LOC100498409 frs2 sh2b1 irs1 sh2b2 irs4 gab2
